MSppppa
Caenorhabditis elegans, Alliance of Genome Resources curated wild-type expression

embryonic cell

Identifier: WBbt:0006218
Parent terms: is a embryonic cell

Genes expressed here (3):
- egl-18 (Putative transcription factor egl-18): (Nematoda Life Stage, in situ reporter) PMID:11532911
- hlh-2 (Helix-loop-helix protein hlh-2): (Nematoda Life Stage, immunohistochemistry) PMID:9187144
- elt-6 (Transcription factor elt-6): (Nematoda Life Stage, in situ reporter) PMID:11532911
